Disease: Phosphoenolpyruvate carboxykinase deficiency
Species: Homo sapiens
Database: Orphanet rare diseases and associated genes
Description: A rare gluconeogenesis disorder characterized by recurrent hypoglycemia mostly associated with acute episodes of severe lactic acidosis and hepatic dysfunction including liver failure due to phosphoenolpyruvate carboxykinase enzyme deficiency. Hypoglycemic seizures occur predominantly at the age of 1-2 years and mostly in the mornings. However they can also present neonatally or at a later age, and could re-occur during school age or adulthood. Patients have recognizable pattern of abnormal urine organicacids (including increased tricarboxylic acid cycle metabolites) and inadequate ketone body production during hypoglycemia. Some patients may also have encephalopathy, cerebral edema and seizures thay may result in neuroregression and/or global developmental delay associated to failure to manage hypoglycemia. Some patients may also be asymptomatic.
Identifier: ORPHA:2880
Parent terms: is a Gluconeogenesis disorder

Associated genes (2):
- PCK1 (phosphoenolpyruvate carboxykinase 1): disease-causing germline mutation(s)
- PCK2 (phosphoenolpyruvate carboxykinase 2, mitochondrial): disease-causing germline mutation(s), PMID:2044592
